Organism: Homo sapiens
Source: ChEA3 tissue library, cervix
Content: genes co-expressed with the factor in samples of this tissue

Co-expressed genes (300):
AARS1P1, ABC12-47043100G14.2, ABC9-43961700F1.1, ABCB10P1, ABHD17AP8, AC002127.2, AC004386.3, AC004866.1, AC005042.1, AC005176.3, AC005357.1, AC005626.3, AC006070.12, AC006133.3, AC006133.7, AC006328.1, AC006335.10, AC006335.6, AC006366.3, AC006390.4, AC006445.1, AC006499.9, AC006987.5, AC006989.2, AC007115.3,
AC007274.2, AC007274.5, AC007322.1, AC007322.3, AC007322.5, AC007322.7, AC007742.3, AC007967.3, AC007967.4, AC008173.1, AC008622.1, AC008641.1, AC008746.10, AC008984.5, AC009121.1, AC009161.1, AC009237.13, LINC03052, AC009237.4, AC009237.5, AC009237.6, AC009491.1, AC009491.2, AC009494.3, AC009892.2,
AC009892.5, AC009892.9, AC009947.2, AC009965.1, AC010086.5, AC010141.1, AC010141.4, AC010141.6, AC010141.8, AC010153.3, AC010518.2, AC010518.3, AC010655.1, AC010731.6, AC011233.2, AC011380.1, AC011998.2, AC012005.2, AC012075.1, AC012363.1, AC013269.5, AC013442.1, AC016694.2, AC016734.1, AC016907.2,
AC016991.1, AC017019.1, AC018880.2, AC018892.8, AC018902.1, AC019185.3, AC022210.1, AC023128.2, AC023274.4, AC023274.6, AC024361.1, AC026449.1, AC037482.2, AC053503.2, AC055866.1, AC062016.1, AC063956.1, AC063956.2, AC068135.1, AC068287.1, AC069499.1, AC073130.2, AC078899.4, AC079767.3, AC083939.1,
AC084121.14, AC087499.8, AC087651.1, AC087651.2, AC091069.1, AC091304.1, AC092421.1, AC092601.1, AC092628.3, AC097463.2, AC098784.1, AC103563.2, AC103563.6, AC104389.1, AC104389.2, AC104581.1, AC105009.1, AC106883.1, AC114755.2, AC126407.1, AC127391.3, AC133104.2, AC136896.2, AC151960.1, ACTR3BP1,
ACTR3BP6, AE000659.41, AE000660.21, AF196972.10, AF228730.13, AF254982.2, AGGF1P5, AGGF1P6, AGKP1, AL049872.1, AL135842.1, AL138751.1, AL158839.1, AL162426.1, AL356135.1, AL645922.1, ALDH7A1P3, ALDH7A1P4, AMELY, AP000244.11, AP000350.8, AP000435.3, AP000457.2, AP000567.27, AP001506.1,
AP001888.1, APOBEC3AP1, ARAFP1, ARAFP3, ARL2BPP8, ARSDP1, ARSFP1, ATG4AP1, ATP5F1AP8, ATP5F1EP1, ATP5MGP5, ATP6V0E1P4, AZU1P1, BNIP3P18, BNIP3P2, BNIP3P23, BNIP3P31, BNIP3P34, BPY2, BPY2B, BPY2C, BPY2DP, BRK1P2, LINC02914, C1QL1P1,
CDRT15P5, C2orf69P3, C2orf69P4, CDRT15P2, CDY1, CDY10P, CDY11P, CDY12P, CDY13P, CDY14P, CDY15P, CDY17P, CDY18P, CDY19P, CDY1B, CDY20P, CDY22P, CDY23P, CDY2A, CDY2B, CDY3P, CDY4P, CDY5P, CDY6P, CDY8P,
CDY9P, CEACAMP3, CFTRP1, CFTRP2, CFTRP3, CH17-184J24.2, CH17-184J24.3, CH17-184J24.4, CH17-212P11.6, CH17-220P3.1, CH17-220P3.2, CH17-220P3.3, CH17-223I5.1, CH17-223I5.10, CH17-223I5.7, CH17-60O17.1, CH17-60O17.6, CHEK2P4, CLUHP1, CLUHP2, CNN2P11, COX5BP8, COX6CP8, CR753845.1, CRB3P1,
CRYGA, CRYGFP, CSN1S2AP, CSN2, CST12P, CST2P1, CST9LP1, CT476828.1, CT476828.10, CT476828.12, CT476828.13, CT476828.14, CT476828.15, CT476828.16, CT476828.17, CT476828.18, CT476828.19, CT476828.2, CT476828.23, CT476828.24, CT476828.25, CT476828.3, CT476828.4, CT476828.6, CT476828.7,
CT476828.8, CT476828.9, CT47A10, CT47A2, CT47A3, CT47A4, CT47A5, CT47A6, CT47A8, CT47A9, CTA-125H2.3, CTA-21C21.1, CTA-415G2.2, CTB-31C7.3, CTB-83J4.3, CTBP2P1, CTC-258N23.3, CTC-281M20.3, CTC-360J11.7, CTC-457E21.4, CTC-457E21.7, CTC-459F4.8, CTC-575C13.3, CTD-2005D20.1, CTD-2022H16.1,
CTD-2027G2.1, CTD-2031P19.4, CTD-2057D4.2, CTD-2060F24.1, CTD-2128F4.1, CTD-2144E22.11, CTD-2151A2.3, CTD-2151L9.2, CTD-2194M22.1, CTD-2197M16.1, CTD-2206N4.1, CTD-2267G17.2, CTD-2272G21.1, CTD-2272G21.3, CTD-2309H9.4, CTD-2336O2.4, CTD-2358C21.2, CTD-2526L21.2, CTD-2533K21.1, CTD-2537L20.1, CTD-2576D5.2, CTD-2616J11.15, CTD-3073N11.5, CTD-3073N11.7, CTD-3093M3.1

Transcription factor: CDX4 (caudal type homeobox 4)
